GO term: methyltransferase activity
Species: Candida albicans SC5314
Database: Gene Ontology annotations
Description: Catalysis of the transfer of a methyl group to an acceptor molecule.
Identifier: GO:0008168
Parent terms: is a transferase activity, transferring one-carbon groups
Child terms with annotated genes: C-methyltransferase activity (6); N-methyltransferase activity (26); O-methyltransferase activity (7); S-methyltransferase activity (2); RNA methyltransferase activity (33); protein methyltransferase activity (30); S-adenosylmethionine-dependent methyltransferase activity (61); 5,10-methylenetetrahydrofolate-dependent methyltransferase activity (1)
Aspect: molecular function
Evidence codes: IBA biological aspect of ancestor; IDA direct assay; IEA electronic annotation; IMP mutant phenotype; ISS sequence or structural similarity

Genes annotated directly (7):
- CAALFM_C104910CA (uncharacterized protein): enables, IBA
- CAALFM_C305140CA (tRNA (guanine-N2-)-methyltransferase): enables, IEA; IBA
- CAALFM_C403780CA (putative RNA methyltransferase): enables, IBA
- CAALFM_CR06100CA (uncharacterized protein): enables, ISS PMID:37701516
- CRG1 (Crg1p): enables, IBA
- CTM1 (cytochrome c lysine N-methyltransferase): enables, IDA PMID:37980562
- MTS1 (Mts1p): enables, IMP PMID:20019081; IBA

Genes annotated directly: enables, IEA (25):
- CAALFM_C104530CA (tRNA (uracil) methyltransferase)
- RSM22 (mitochondrial 37S ribosomal protein RSM22)
- CAALFM_C404500CA (protein-lysine N-methyltransferase)
- CAALFM_C101150CA (tRNA methyltransferase)
- CAALFM_C206480WA (tRNA (guanine(9)-N(1))-methyltransferase)
- CAALFM_CR00670CA (tRNA:m4X modification enzyme)
- CAALFM_C203130WA (protein-arginine N-methyltransferase)
- CAALFM_CR10260WA (21S rRNA (uridine2791-2'-O) methyltransferase)
- RRP8 (25S rRNA (adenine645-N1)-methyltransferase)
- COQ5 (2-hexaprenyl-6-methoxy-1,4-benzoquinone methyltransferase)
- CAALFM_C303310CA (S-adenosylmethionine-dependent methyltransferase)
- SPB1 (27S pre-rRNA (guanosine2922-2'-O)-methyltransferase)
- NOP1 (rRNA methyltransferase)
- DPH5 (Diphthine methyl ester synthase 2)
- CAALFM_C208950WA (uncharacterized protein)
- MET1 (uroporphyrinogen-III C-methyltransferase)
- CAALFM_C700490CA (N-terminal protein methyltransferase)
- CAALFM_C204820WA (uncharacterized protein)
- CAALFM_CR04170WA (rRNA (cytosine-C5-)-methyltransferase)
- CAALFM_CR08170CA (leucine carboxy methyltransferase)
- CAALFM_CR04300WA (tRNA (cytosine-5-)-methyltransferase)
- CAALFM_C207360WA (RNA methyltransferase)
- CAALFM_C602250WA (uncharacterized protein)
- CAALFM_C307400WA (tRNA methyltransferase)
- ADAEC (Adaecp)

Further genes annotated to more specific terms (52):
- ABD1 (mRNA (guanine-N7)-methyltransferase)
- ABP140 (Abp140p)
- BUD23 (18S rRNA (guanine1575-N7)-methyltransferase)
- CAALFM_C105830WA (uncharacterized protein)
- CAALFM_C109520CA (uncharacterized protein)
- CAALFM_C109570WA (uncharacterized protein)
- CAALFM_C110310WA (uncharacterized protein)
- CAALFM_C114160WA (protein-lysine N-methyltransferase)
- CAALFM_C200620CA (protein-lysine N-methyltransferase)
- CAALFM_C201650WA (mRNA (N6-adenosine)-methyltransferase)
- CAALFM_C202360CA (S-adenosylmethionine-dependent methyltransferase)
- CAALFM_C202960CA (S-adenosylmethionine-dependent methyltransferase)
- CAALFM_C205080CA (25S rRNA (adenine2142-N1)-methyltransferase)
- CAALFM_C205520WA (uncharacterized protein)
- CAALFM_C305860CA (25S rRNA (uracil2634-N3)-methyltransferase)
- CAALFM_C403730CA (tRNA (guanine) methyltransferase)
- CAALFM_C403830WA (tRNA (guanosine(18)-2'-O)-methyltransferase)
- CAALFM_C404810CA (tRNA (guanine46-N7)-methyltransferase)
- CAALFM_C505150CA (protein-lysine N-methyltransferase)
- CAALFM_C601120CA (protein-S-isoprenylcysteine carboxyl O-methyltransferase)
- CAALFM_C601130WA (uncharacterized protein)
- CAALFM_C704280CA (uncharacterized protein)
- CAALFM_CR02030CA (rRNA (cytosine-C5-)-methyltransferase)
- CAALFM_CR03160WA (tRNA methyltransferase)
- CAALFM_CR03660CA (uncharacterized protein)
- CAALFM_CR03760WA (S-adenosylmethionine-dependent methyltransferase)
- CAALFM_CR04150WA (S-adenosylmethionine-dependent methyltransferase)
- CAALFM_CR07200WA (uncharacterized protein)
- CAALFM_CR08040WA (S-adenosylmethionine-dependent methyltransferase)
- CAALFM_CR08940WA (tRNA 1-methyladenosine methyltransferase subunit)
- CAALFM_CR09310WA (protein-lysine N-methyltransferase)
- CAALFM_CR10000CA (uncharacterized protein)
- CDC21 (thymidylate synthase)
- CHO2 (phosphatidylethanolamine N-methyltransferase)
- COQ3 (hexaprenyldihydroxybenzoate methyltransferase)
- DIM1 (putative dimethyladenosine transferase)
- DOT1 (histone methyltransferase)
- ERG6 (sterol 24-C-methyltransferase)
- HMT1 (protein-arginine omega-N methyltransferase)
- MET6 (5-methyltetrahydropteroyltriglutamate-homocysteine S-methyltransferase)
- NEP1 (18S rRNA pseudouridine methyltransferase)
- OPI3 (bifunctional phosphatidyl-N-methylethanolamine N-methyltransferase/phosphatidyl-N-dimethylethanolamine N-methyltransferase)
- RMS1 (ribosomal lysine N-methyltransferase)
- RMT2 (protein-arginine N5-methyltransferase)
- SET1 (histone methyltransferase)
- SET2 (histone methyltransferase)
- SET5
- SET6 (Set6p)
- TRM1 (tRNA (guanine26-N2)-dimethyltransferase)
- TRM12 (Trm12p)
- TRM2 (Trm2p)
- TRM9 (tRNA (carboxymethyluridine(34)-5-O)-methyltransferase)
